Kinase: CLK3 (CDC like kinase 3)
Species: Homo sapiens
Database: KEA3, STRING library
Content: functional partners from STRING

Associated proteins (675):
A1BG-AS1, ABCG1, ABCG2, ABCG4, ABCG5, ABCG8, ABITRAM, ABL2, ACO2, ACOT2, ACP2, ACRBP, ADD3, ADH4, ADH7, ADK, ADNP, ADPGK, ADPRHL1, ADRA1D, AGGF1, AGO1, AHI1, AKT1, ALYREF,
AMBP, AMBRA1, ANKRD44, ANKS6, APOLD1, ARFGAP1, ARID3B, ARPC2, ATAD2, ATAD2B, ATG2A, ATG2B, ATG4B, ATG9A, AURKB, BCKDK, BCLAF1, BHLHE40, BMPR2, BMS1, BMX, BNIP1, BOLL, BOP1, BPTF,
BRIX1, BRSK1, BRSK2, BTN1A1, BTN2A1, BTN2A2, BUD31, C2, CA12, CAB39, CAB39L, CADPS, CADPS2, CAMTA1, CAPN10, CASP8AP2, CASZ1, CCDC33, CCDC6, CCNA2, CCNH, CCNJ, CCNL2, CCNT1, CCT4,
CD320, CD6, CDC14A, CDC14B, CDC37, CDC42BPA, CDC42BPB, CDC7, CDK10, CDKAL1, CDKN3, CDO1, CELF1, CELF4, CFAP52, CHD1, CHD1L, CHD8, CHERP, CHGB, CHMP4C, CIB3, CIRBP, CIZ1, CLASRP,
CLEC16A, CLK2, CNOT7, CNOT8, COQ7, CPTP, CSNK1D, CSNK1G1, CSNK1G2, CSNK1G3, CSNK2A2, CSNK2B, CSTF2, CSTF2T, CTDSPL2, CTPS1, CTPS2, CWC22, CYSTM1, DAPK3, DAZL, DCAF10, DCAF11, DCAF7, DCC,
DDX28, DDX49, DMAP1, DNAJC27, DNAJC6, DSG1, DSG2, DSG4, DTX1, DTX2, DTX4, DUSP1, DUSP10, DUSP12, DUSP13B, DUSP14, DUSP15, DUSP16, DUSP18, DUSP19, DUSP2, DUSP21, DUSP22, DUSP23, DUSP26,
DUSP28, DUSP29, DUSP3, DUSP4, DUSP5, DUSP6, DUSP7, DUSP8, DUSP9, DYRK1A, DYRK1B, DYRK2, DYRK3, DYRK4, E2F1, E2F3, E2F6, EDC3, EEF1G, EEF2, EFHC2, EFL1, EFNA2, EFNA4, EFTUD2,
EHMT1, EIF2B2, EIF2D, EIF4B, EIF4H, ELAVL2, ELP3, ENAH, ENTR1, EPC1, EPC2, EPHA5, EPHA6, EPHA8, EPM2A, ERAL1, ERBB3, ERCC6L, ERI2, ERN1, ERN2, FBXO42, FGGY, FGL2, FGR,
FIG4, FKBP5, FRY, FRYL, FUNDC1, GAK, GBF1, GCNT3, GFM1, GGA1, GK, GK2, GK5, GLTPD2, GNA11, GNAQ, GOLGA6A, GPATCH2, GPATCH2L, GPATCH8, GPCPD1, GPR157, GRAMD2A, GSK3A, GSK3B,
GSPT2, GTPBP4, HACE1, HASPIN, HDAC11, HEATR1, HEY1, HGSNAT, HIPK2, HIPK3, HIPK4, HNRNPA0, HNRNPA1, HNRNPA1L2, HNRNPA2B1, HNRNPA3, HNRNPAB, HNRNPC, HNRNPCL1, HNRNPCL2, HNRNPD, HNRNPDL, HNRNPH1, HNRNPH2, HNRNPM,
HOXB6, HOXB7, HRAS, HSF1, HSF2, HSF4, HSFX1, HSFX2, HSP90AA1, HSP90AB1, HTR4, IGF1R, IL24, IMMT, INO80, INSR, INTS1, IP6K1, IP6K2, IP6K3, IPMK, IQSEC1, IRX1, IRX3, ISLR,
ISLR2, JAK3, JRK, JTB, KATNA1, KATNAL1, KATNAL2, KDM6A, KDM6B, KHDRBS1, KIAA1328, KIF14, KIF1B, KLF10, KLHDC1, KLHDC10, KLHDC2, KLHDC9, KPNA1, KPNA2, KPNB1, KRTAP3-2, LBR, LEF1, LEMD3,
LONRF2, LRRC1, LRRK2, LSM7, LUC7L, LUC7L2, LYN, MACROH2A1, MAK, MANF, MAOA, MAP3K1, MAP3K10, MAP3K11, MAP3K14, MAP3K19, MAP3K2, MAP3K21, MAP3K3, MAP3K9, MAPK1, MAPK11, MAPK12, MAPK13, MAPK14,
MAPK15, MAPK3, MAPK4, MAPK6, MAPK7, MAST1, MBNL1, MBP, MEF2A, MEF2B, MEF2C, MEF2D, MEPCE, MERTK, MET, METTL3, MIB1, MIB2, MINPP1, MKNK1, MKNK2, MOK, MON2, MPHOSPH8, MST1R,
MTMR14, MYEF2, MYSM1, N4BP1, NCCRP1, NEGR1, NEO1, NFKBIA, NKAPD1, NKRF, NOL10, NOP9, NR1D2, NR2C2AP, NRAS, NSA2, NUP35, NUP37, NXF1, OAS2, OGT, OR1L1, PAAF1, PABPC1, PABPC4,
PAFAH1B1, PAFAH1B3, PAFAH2, PAQR4, PASK, PAXBP1, PDCD2, PF4V1, PFKFB1, PFKFB3, PFKFB4, PI4KB, PIK3C2B, PIKFYVE, PIM1, PIM3, PLA2G7, PLK1, PLK2, PLK3, PLK4, PLK5, PLRG1, PNN, POLD1,
POLR1A, POLR3A, POLR3D, PPHLN1, PPIG, PPIL3, PPM1B, PPP1CA, PPP1CB, PPP1CC, PPP2CA, PPP2CB, PPP4C, PPP5C, PPP5D1P, PPP6C, PRDM5, PRKAA2, PRKACA, PRKACB, PRKACG, PRKAR1B, PRKCI, PRKG1, PRKX,
PRMT1, PRMT5, PRP4K, PRPF38B, PRPF39, PRPF6, PRPF8, PSMC1, PSMC2, PSMC5, PSME3, PSME3IP1, PTEN, PTPDC1, PTPN1, PTPN13, PTPN2, PTPN23, PUF60, RAB2A, RAB2B, RABEPK, RABGEF1, RALY, RALYL,
RAP1GDS1, RASL12, RAVER1, RBBP4, RBBP6, RBBP7, RBFOX1, RBM10, RBM15, RBM23, RBM25, RBM3, RBM34, RBM39, RBM5, RBM6, RCAN1, RCAN2, RCAN3, RELB, RFXANK, RGN, RIC1, RIPK2, RIPK4,
RNASEL, RNPS1, RPAP1, RPF1, RREB1, RSRP1, RWDD2A, SAFB2, SAG, SCAMP5, SCRIB, SEC61A2, SEMA7A, SEPTIN1, SEPTIN2, SEPTIN4, SEPTIN5, SEPTIN6, SEPTIN7, SETD2, SETX, SF3B1, SF3B3, SFN, SFSWAP,
SGF29, SH2D1B, SHPK, SHPRH, SIM2, SIN3A, SIN3B, SIRT1, SIRT2, SLC13A5, SLC15A3, SLC25A42, SLC2A10, SLC2A12, SLC2A13, SLC2A6, SLC2A8, SLC35E1, SLC39A3, SLC44A1, SLC46A1, SLF1, SLIRP, SMARCA2, SMARCA4,
SMARCA5, SMTNL1, SNIP1, SNRNP35, SNRNP70, SNRPA1, SNRPC, SNRPE, SON, SPTBN4, SRC, SRCAP, SREK1, SRF, SRM, SRPK1, SRPK2, SRPK3, SRRM1, SRRM2, SRSF1, SRSF10, SRSF11, SRSF12, SRSF2,
SRSF3, SRSF4, SRSF5, SRSF6, SRSF7, SRSF8, SRSF9, SSH1, SSH2, SSH3, STK16, STK17B, STK38, STK38L, STUB1, STYX, STYXL1, STYXL2, SUMO3, SUPT5H, SYK, SYNE2, TAB3, TBCE, TBK1,
TCF7, TCF7L1, TCF7L2, TCIM, TCP1, TELO2, TEX36, TG, THRAP3, TIA1, TIAL1, TIMM23, TIMM23B, TLE5, TMEM169, TMEM250, TNPO3, TNS1, TNS2, TNS3, TNS4, TONSL, TOPBP1, TOPORS, TP53,
TP53RK, TPGS2, TPR, TPTE, TPTE2, TRA2A, TRA2B, TRNAU1AP, TRPA1, TTC23, TXK, U2AF2, UBE2J1, UBE2O, UBE2Q1, UBE2Q2, UBL7, UCKL1, ULK3, UNK, USP11, USP18, USP24, USP25, USP28,
USP34, USP38, USP40, USP41P, USP43, USP47, USP48, USP7, USP9X, UTP11, UTP14A, UTRN, VAC14, VIRMA, VPS13D, VPS53, VWA1, WBP4, WDR13, WDR27, WDR38, WDR48, WDR49, WDR5, WDR59,
WDR5B, WDR73, WDR88, WDR90, WDTC1, WEE1, WSB1, WSB2, XPNPEP3, XPO1, XRN1, YTHDC1, YTHDC2, YWHAB, YWHAE, YWHAG, YWHAH, YWHAQ, YWHAZ, ZC3H13, ZC3H18, ZCRB1, ZFC3H1, ZNF263, ZSCAN2
